Organism: Homo sapiens
Source: Enrichr library PFOCR Pathways 2023
Set type: genes read from a pathway figure of a published paper
Resource: https://pfocr.wikipathways.org/

Genes (9):
MYD88 IL6 TLR3 SRC AKT2 IL16 AKT1 TLR2 TLR4

Gene list: PMC5872597 F5
Study: PMC5872597
